Compound: methoxychlor
Species: Homo sapiens
Database: DSigDB
Evidence: PubChem bioassay activity

Targets (7):
- PPARG (peroxisome proliferator activated receptor gamma): Potency 28.1838 uM
- ALDH1A1 (aldehyde dehydrogenase 1 family member A1): Potency 14.1254 uM
- ESR1 (estrogen receptor 1): Potency 4.3013 uM; Potency 19.377 uM; Potency 43.3797 uM; Ratio Potency (uM) 49.7158 uM
- NFE2L2 (NFE2 like bZIP transcription factor 2): Potency 33.4915 uM; Potency 61.1306 uM
- AR (androgen receptor): Potency 8.6554 uM; Ratio Potency (uM) 17.4776 uM; Potency 39.8107 uM; Potency 54.1504 uM
- NR1I2 (nuclear receptor subfamily 1 group I member 2): Potency 39.8107 uM; Potency 44.6684 uM
- NR3C1 (nuclear receptor subfamily 3 group C member 1): Potency 24.3942 uM
